Organism: Drosophila melanogaster
Source: FlyEnrichr library GO Biological Process 2018
Set type: genes annotated to a Gene Ontology biological process

Genes (16):
- Dsp1 (Dorsal switch protein 1)
- hay (haywire)
- Pif1 (Pif1 DNA helicase)
- Fancm (Fanconi anemia group M helicase)
- RecQ4 (RecQ4 helicase)
- nbs (nbs)
- Suv3 (Suv3 helicase)
- mle (maleless)
- CG11403 (uncharacterized protein)
- Xpd (Xeroderma pigmentosum D)
- Rtel1 (Regulator of telomere elongation helicase 1)
- Blm (Bloom syndrome helicase)
- RPA1 (Replication protein A1)
- Ddx1 (Dead-box-1)
- RecQ5 (RecQ5 helicase)
- rad50 (rad50)

Gene set: DNA duplex unwinding (GO:0032508)
